Organism: Mus musculus
Source: ChIP-Atlas target genes
Method: ChIP-seq peaks within 5 kb of the transcription start site, averaged over public experiments; at most 1,000 genes are listed

Genes ranked by mean peak score (7):
Cldn34d, Brox, Aida, Tmem125, Nkap, Duxf4, Ulbp3

Factor: Meox2 (mesenchyme homeobox 2)
